# EPB41L5

Organism: Homo sapiens
Source: Enrichr library BioPlex 2017
Set type: proteins that physically interact with the named protein or belong to its complex
Resource: http://bioplex.hms.harvard.edu/

Genes (37):
- AFF4 (ALF transcription elongation factor 4)
- AP3B1 (adaptor related protein complex 3 subunit beta 1)
- ARRB2 (arrestin beta 2)
- ASH2L (ASH2 like, histone lysine methyltransferase complex subunit)
- BLTP3A (bridge-like lipid transfer protein family member 3A)
- BOD1L1 (biorientation of chromosomes in cell division 1 like 1)
- BRD2 (bromodomain containing 2)
- CAMKV (CaM kinase like vesicle associated)
- CASQ2 (calsequestrin 2)
- CHD9 (chromodomain helicase DNA binding protein 9)
- CWC22 (CWC22 spliceosome associated protein)
- CWC27 (CWC27 spliceosome associated cyclophilin)
- CXXC1 (CXXC finger protein 1)
- DCAF5 (DDB1 and CUL4 associated factor 5)
- DCAF8 (DDB1 and CUL4 associated factor 8)
- DENND2D (DENN domain containing 2D)
- EAF1 (ELL associated factor 1)
- FHL2 (four and a half LIM domains 2)
- FNTA (farnesyltransferase, CAAX box, subunit alpha)
- GPBP1 (GC-rich promoter binding protein 1)
- GPBP1L1 (GC-rich promoter binding protein 1 like 1)
- H2BC17 (H2B clustered histone 17)
- HECTD1 (HECT domain E3 ubiquitin protein ligase 1)
- MDK (midkine)
- MLLT3 (MLLT3 super elongation complex subunit)
- NAF1 (nuclear assembly factor 1 ribonucleoprotein)
- NAGK (N-acetylglucosamine kinase)
- NAP1L1 (nucleosome assembly protein 1 like 1)
- PIP4K2A (phosphatidylinositol-5-phosphate 4-kinase type 2 alpha)
- PLTP (phospholipid transfer protein)
- PRICKLE3 (prickle planar cell polarity protein 3)
- RNF135 (ring finger protein 135)
- SETD1A (SET domain containing 1A, histone lysine methyltransferase)
- SSRP1 (structure specific recognition protein 1)
- TRPC4AP (transient receptor potential cation channel subfamily C member 4 associated protein)
- UBE2O (ubiquitin conjugating enzyme E2 O)
- VANGL1 (VANGL planar cell polarity protein 1)
